Gene set: 15520171-Table1
Species: Homo sapiens
Database: Harmonizome dataset GeneSigDB Published Gene Signatures
Study: PMID:15520171
Link: http://genesigdb.org/genesigdb/signaturedetail.jsp?signatureId=15520171-Table1
Set type: PubMedID
Association: gene-PubMedID associations by PubMedID of publication reporting gene signature
Measurement: association by data aggregation

Genes (99):
CCN1, CYCS, JUNB, AGPAT2, HSPA6, VGLL1, WFDC2, EXTL3, ATP7B, CHMP1A, SLC16A1, RNF13, TFF3, MSX1, CEBPA, ATF3, IGF2, PTPRU, EGR1, GTF3C1, NECTIN2, LIN7A, DUSP2, NR4A1, TLE3,
H1-2, RELA, CAPN5, GPC1, CLSTN1, PSMD13, RBM12, DYRK1A, DNAJB1, BTG1, PEA15, HSPH1, CHERP, ARHGDIA, PPP1R3A, PLPP3, JUN, AUP1, MAP2K3, ATP6AP1, PLOD3, ATP6V0C, EDN1, TNIK, C1S,
EZR, RAB6A, INHA, KDM5C, SEC62, ATXN2L, LRPAP1, NR2F1, MPHOSPH10, ACVR2A, NAPG, ISG15, JUND, PRSS8, SERPINH1, PLEC, TBX2, IRF1, GJC1, ALDH1A1, PLCB4, TNFRSF10C, NECTIN3, FMR1, HMOX1,
TOB2, SDC3, NFKB2, ATP2A2, RND3, LAMP2, FOSB, SLBP, SERPINE2, SGK1, PMP22, LTB, IER2, PHF20, PPP2R2C, AFDN, EIF2S1, SLC3A2, CDR2, ATP1A1, MAPK6, RHOB, TBL3, HGS
